Organism: Schizosaccharomyces pombe
Source: PomBase single-locus phenotype annotations

Genes whose perturbation gives this phenotype (1):
- cdc23 (MCM-associated protein Mcm10): cdc23-416-593 (partial_amino_acid_deletion, Not assayed or wild type, Enzyme assay data) PMID:16720577

Phenotype: increased DNA primase activity
A molecular function phenotype in which the observed rate of DNA primase activity is increased.
Identifier: FYPO:0003998
Parent terms: is a increased catalytic activity; is a abnormal DNA primase activity
